# ABplpaaappap

Organism: Caenorhabditis elegans
Source: WormBase anatomy annotations

embryonic cell

Genes expressed here (4):
- egl-18 (Putative transcription factor egl-18): WBPaper00004833
- elt-6 (Transcription factor elt-6): WBPaper00004833
- hcp-3 (Histone H3-like centromeric protein hcp-3): uncertain, WBPaper00005281
- ten-1 (EGF-like domain-containing protein;Teneurin-1;Tox-GHH domain-containing protein): WBPaper00025239

Identifier: WBbt:0006291
Parent terms: is a apoptotic cell; is a embryonic cell
